Set: AMZ1
Species: Homo sapiens
Database: Enrichr library BioPlex 2017
Set type: proteins that physically interact with the named protein or belong to its complex
Resource: http://bioplex.hms.harvard.edu/

Genes (12):
ABI1, ABI2, AIFM1, BRK1, CYFIP1, CYFIP2, NCKAP1, NHSL1, POLD2, SUSD5, WASF1, WASF2
